# TLK2

Organism: Homo sapiens
Source: Harmonizome dataset Pathway Commons Protein-Protein Interactions
Set type: interacting protein
Association: protein-protein associations from low-throughput or high-throughput protein-protein interaction data
Measurement: association by data aggregation

tousled-like kinase 2. This gene encodes a nuclear serine/threonine kinase that was first identified in Arabidopsis. The encoded protein is thought to function in the regulation of chromatin assembly in the S phase of the cell cycle by regulating the levels of a histone H3/H4 chaperone. This protein is associated with double-strand break repair of DNA damage caused by radiation. Pseudogenes of this gene are present on chromosomes 10 and 17. Alternate splicing results in multiple transcript variants. [provided by RefSeq, Sep 2013] (NCBI Entrez Gene Database, 11011)

Genes (100):
- KANK1 (KN motif and ankyrin repeat domains 1)
- ZMYM3 (zinc finger MYM-type containing 3)
- ZMYM4 (zinc finger MYM-type containing 4)
- TP53BP1 (tumor protein p53 binding protein 1)
- ZNF609 (zinc finger protein 609)
- MAPK1 (mitogen-activated protein kinase 1)
- PIGR (polymeric immunoglobulin receptor)
- PALD1 (phosphatase domain containing paladin 1)
- HSP90AA1 (heat shock protein 90 alpha family class A member 1)
- CREB3L2 (cAMP responsive element binding protein 3 like 2)
- PPP2R1A (protein phosphatase 2 scaffold subunit Aalpha)
- IQSEC1 (IQ motif and Sec7 domain ArfGEF 1)
- LTN1 (listerin E3 ubiquitin protein ligase 1)
- DYNC1LI1 (dynein cytoplasmic 1 light intermediate chain 1)
- RCOR1 (REST corepressor 1)
- MPO (myeloperoxidase)
- TRMT61B (tRNA methyltransferase 61B)
- PDCD10 (programmed cell death 10)
- FEZ1 (fasciculation and elongation protein zeta 1)
- ASF1A (anti-silencing function 1A histone chaperone)
- CSNK2B (casein kinase 2 beta)
- DEFA1 (defensin alpha 1)
- PRKAR2A (protein kinase cAMP-dependent type II regulatory subunit alpha)
- MTPAP (mitochondrial poly(A) polymerase)
- DYNLL2 (dynein light chain LC8-type 2)
- DYNLRB1 (dynein light chain roadblock-type 1)
- CARM1 (coactivator associated arginine methyltransferase 1)
- DCAF7 (DDB1 and CUL4 associated factor 7)
- LTF (lactotransferrin)
- HDAC2 (histone deacetylase 2)
- NEK9 (NIMA related kinase 9)
- MORC3 (MORC family CW-type zinc finger 3)
- HSP90AB1 (heat shock protein 90 alpha family class B member 1)
- KANK2 (KN motif and ankyrin repeat domains 2)
- VPS35 (VPS35 retromer complex component)
- SACK1D (scaffolding CK1 anchoring protein D)
- ELAVL1 (ELAV like RNA binding protein 1)
- IRF7 (interferon regulatory factor 7)
- IFFO2 (intermediate filament family orphan 2)
- CTTNBP2NL (CTTNBP2 N-terminal like)
- AURKA (aurora kinase A)
- DYNC2I1 (dynein 2 intermediate chain 1)
- CCDC47 (coiled-coil domain containing 47)
- AGGF1 (angiogenic factor with G-patch and FHA domains 1)
- KDM1A (lysine demethylase 1A)
- ELP1 (elongator acetyltransferase complex subunit 1)
- STRN4 (striatin 4)
- PPP2CB (protein phosphatase 2 catalytic subunit beta)
- PIP (prolactin induced protein)
- STK25 (serine/threonine kinase 25)
- EML3 (EMAP like 3)
- TRMT2A (tRNA methyltransferase 2A)
- ACACA (acetyl-CoA carboxylase alpha)
- DYNC1I2 (dynein cytoplasmic 1 intermediate chain 2)
- ASF1B (anti-silencing function 1B histone chaperone)
- STRN3 (striatin 3)
- FBXO30 (F-box protein 30)
- ARB2A (ARB2 cotranscriptional regulator A)
- STRIP1 (striatin interacting protein 1)
- SKP1 (S-phase kinase associated protein 1)
- ZMYM2 (zinc finger MYM-type containing 2)
- ARAF (A-Raf proto-oncogene, serine/threonine kinase)
- GPHN (gephyrin)
- RCOR3 (REST corepressor 3)
- XPO1 (exportin 1)
- GRN (granulin precursor)
- YTHDC2 (YTH N6-methyladenosine RNA binding protein C2)
- DYNLL1 (dynein light chain LC8-type 1)
- DYNC2I2 (dynein 2 intermediate chain 2)
- HMMR (hyaluronan mediated motility receptor)
- DYNC1H1 (dynein cytoplasmic 1 heavy chain 1)
- DYNC1LI2 (dynein cytoplasmic 1 light intermediate chain 2)
- PPP2CA (protein phosphatase 2 catalytic subunit alpha)
- TLK1 (tousled like kinase 1)
- MASTL (microtubule associated serine/threonine kinase like)
- PEG10 (paternally expressed 10)
- P4HA1 (prolyl 4-hydroxylase subunit alpha 1)
- YWHAZ (tyrosine 3-monooxygenase/tryptophan 5-monooxygenase activation protein zeta)
- CHEK1 (checkpoint kinase 1)
- RPS6KA1 (ribosomal protein S6 kinase A1)
- AIP (AHR interacting HSP90 co-chaperone)
- FEZ2 (fasciculation and elongation protein zeta 2)
- XPO7 (exportin 7)
- SPAG5 (sperm associated antigen 5)
- MBP (myelin basic protein)
- PRRC2B (proline rich coiled-coil 2B)
- IRF4 (interferon regulatory factor 4)
- IRAK1 (interleukin 1 receptor associated kinase 1)
- RPS6KA2 (ribosomal protein S6 kinase A2)
- HACE1 (HECT domain and ankyrin repeat containing E3 ubiquitin protein ligase 1)
- RPS6KA3 (ribosomal protein S6 kinase A3)
- AMBRA1 (autophagy and beclin 1 regulator 1)
- TRPS1 (transcriptional repressor GATA binding 1)
- STRN (striatin)
- CIZ1 (CDKN1A interacting zinc finger protein 1)
- MOB4 (MOB family member 4, phocein)
- GLCCI1 (glucocorticoid induced 1)
- UBC (ubiquitin C)
- KNSTRN (kinetochore localized astrin (SPAG5) binding protein)
- FBXO38 (F-box protein 38)

Link: http://www.ncbi.nlm.nih.gov/gene/11011
